Organism: Mus musculus
Source: Gene Ontology annotations
Aspect: biological process
Evidence codes: IEA electronic annotation

Genes annotated directly (2):
- Fdx1 (ferredoxin 1): involved in, IEA
- Fdx2 (ferredoxin 2): involved in, IEA

GO term: P450-containing electron transport chain
A electron transport chain in which one or more electron carriers operate to transfer electrons from donors to a cytochrome P450 protein or domain. Electron carriers operating in this chain include FAD-containing flavoproteins or domains, FMN domains, ferredoxins and cytochrome b5. The reduced cytochrome P450 functions as the terminal oxidase and participates in a wide range of biochemical pathways.
Identifier: GO:0140647
Parent terms: is a electron transport chain
